# topiramate

Organism: Homo sapiens
Source: Harmonizome dataset CTD Gene-Chemical Interactions
Set type: chemical
Association: gene-chemical associations by manual literature curation
Measurement: association by literature curation

A hexose derivative that is 2,3:4,5-di-O-isopropylidene-beta-D-fructopyranose in which the hydroxy group has been converted to the corresponding sulfamate ester. It blocks voltage-dependent sodium channels and is used as an antiepileptic and for the prevention of migraine. (Chemical Entities of Biological Interest Ontology, CHEBI_63631)

Genes (25):
ABCC2, ABCC1, GABRG2, CA1, CYP3A4, NR1I2, CA2, CYP17A1, CASP3, CA3, GABRA6, CALCA, HSD3B2, CA12, NOS2, GABRB2, ADIPOQ, GABRA1, GABRA2, GLUL, GRIK1, KCNH2, ABCB1, NPY, UGT2B7

Link: http://ctdbase.org/detail.go?type=chem&acc=C052342
